high-affinity secondary active nitrite transmembrane transporter activity
Candida albicans SC5314, Gene Ontology annotations

Catalysis of the transfer of nitrite from one side of the membrane to the other, up the solute's concentration gradient. The transporter binds the solute and undergoes a series of conformational changes. Transport works equally well in either direction and is driven by a chemiosmotic source of energy. In high affinity transport the transporter is able to bind the solute even if it is only present at very low concentrations.

Identifier: GO:0015513
Synonyms: nitrite uptake permease activity
Parent terms: is a nitrate transmembrane transporter activity; is a secondary active transmembrane transporter activity
Aspect: molecular function
Evidence codes: IBA biological aspect of ancestor

Genes annotated directly (1):
- CAALFM_C601780CA (uncharacterized protein): enables, IBA
